Organism: Candidozyma auris
Source: Gene Ontology annotations
Aspect: biological process
Evidence codes: IEA electronic annotation

Genes annotated directly (1):
- B9J08_004602: acts upstream of or within, IEA

GO term: tetrapeptide import across plasma membrane
The directed movement of a tetrapeptide from outside of a cell, across the plasma membrane and into the cytosol.
Identifier: GO:1901583
Synonyms: tetrapeptide membrane transport
Parent terms: is a oligopeptide import across plasma membrane
